thiamine pyrophosphate transmembrane transport
Danio rerio, Gene Ontology annotations

The process in which thiamine pyrophosphate is transported across a membrane.

Identifier: GO:0030974
Synonyms: thiamin diphosphate transport; thiamin pyrophosphate transport; thiamine diphosphate transport; TPP transport
Parent terms: is a quaternary ammonium group transport; is a organophosphate ester transport; is a thiamine transmembrane transport
Aspect: biological process
Evidence codes: IBA biological aspect of ancestor

Genes annotated directly (1):
- slc44a4 (solute carrier family 44 member 4): involved in, IBA
